NoRC negatively regulates rRNA expression
Homo sapiens, miEAA, miRPathDB Reactome mature

microRNAs (30):
- hsa-miR-34a-5p
- hsa-miR-5693
- hsa-miR-6759-5p
- hsa-miR-4507
- hsa-miR-1276
- hsa-miR-8057
- hsa-miR-6745
- hsa-miR-4304
- hsa-miR-98-5p
- hsa-miR-1306-3p
- hsa-miR-6839-3p
- hsa-miR-760
- hsa-miR-6748-5p
- hsa-miR-6822-3p
- hsa-miR-1293
- hsa-miR-186-5p
- hsa-miR-92a-3p
- hsa-miR-652-3p
- hsa-miR-138-5p
- hsa-miR-100-5p
- hsa-miR-146a-3p
- hsa-miR-6802-5p
- hsa-miR-363-5p
- hsa-miR-6766-5p
- hsa-miR-3940-5p
- hsa-miR-6756-5p
- hsa-miR-4766-5p
- hsa-miR-629-5p
- hsa-miR-5004-3p
- hsa-miR-4483
